# PD082634

Organism: Homo sapiens
Source: Probes & Drugs

Targets (4):
- CTSB (cathepsin B): biochemical pActivity 6.14
- CTSK (cathepsin K): biochemical pActivity 9.02
- CTSL (cathepsin L): biochemical pActivity 6.02
- CTSS (cathepsin S): biochemical pActivity 6.16
